# Ovarian_Maloney07_45genes

Organism: Homo sapiens
Source: GeneSigDB
Tissue: Ovarian
Study organism: Human
Platform: Custom cDNA Array
Source paper: PMID 17409432, Table1b1

Table 1b. Genes that show increased expression at the mRNA level in A2780 human ovarian cancer cells treated with 17AAG

Genes (38):
KCNB1, IFITM2, PDAP1, CCL14, MYL9, SERPINH1, SLC25A6, CCNI, UBA1, TAF10, TAF1C, KSR1, TARBP2, NEFM, SERPINB9, NFIL3, CAPN1, CPZ, HTR2B, CAP2, ATP5MC2, HSPA8, IGFBP2, HSPA1B, KLF10,
PTPRU, PCOLCE, ST13, STX5, ANAPC7, PLTP, EPHA1, UCP2, MNDA, SOX12, SMARCC2, CTSH, EEF2
